Organism: Macaca mulatta
Source: Gene Ontology annotations
Aspect: biological process
Evidence codes: IBA biological aspect of ancestor; IEA electronic annotation

Genes annotated directly (4):
- ADGRB1 (adhesion G protein-coupled receptor B1): involved in, IEA
- CLEC7A (C-type lectin domain containing 7A): involved in, IBA; IEA
- COLEC12 (collectin subfamily member 12): involved in, IBA; IEA
- TREM2 (triggering receptor expressed on myeloid cells 2): involved in, IEA

Further genes annotated to more specific terms (3):
- LOC712405
- FCN3 (ficolin 3)
- SCARB1 (scavenger receptor class B member 1)

GO term: phagocytosis, recognition
The initial step in phagocytosis involving adhesion to bacteria, immune complexes and other particulate matter, or an apoptotic cell and based on recognition of factors such as bacterial cell wall components, opsonins like complement and antibody or protein receptors and lipids like phosphatidyl serine, and leading to intracellular signaling in the phagocytosing cell.
Identifier: GO:0006910
Synonyms: recognition of phagocytosed substance by phagocytic cell
Parent terms: is a cell recognition; part of phagocytosis
Child terms with annotated genes: recognition of apoptotic cell (3)
